Organism: Caenorhabditis elegans
Source: GTRD 18.06
Method: at least one ChIP-seq meta-cluster of the factor in the promoter, -1000 to +100 bp from the transcription start site

Bound genes (27):
21ur-14981, B0334.12, C51F7.3, C51F7.4, ego-1, F44E5.4, F44E5.5, K01G5.10, K11H12.12, K11H12.13, K11H12.8, prmt-5, rpl-15, rpl-35, rpr-1, sre-23, T03F7.14, T03F7.8, T06C12.16, tasp-1, twk-5, W03C9.9, Y23H5B.10, Y23H5B.7, ZK265.10,
ZK994.7, ZK994.t2

Factor: F52B5.7 (C2H2-type domain-containing protein)
